phosphatidylcholine acyl-chain remodeling (GO:0036151)
Mus musculus, miEAA, GO Annotations indirect mature

microRNAs (4):
- mmu-miR-149-5p
- mmu-miR-155-5p
- mmu-miR-181a-5p
- mmu-miR-340-5p
